Gene set: TG(14:1(9Z)/18:3(6Z,9Z,12Z)/20:3n6)
Species: Homo sapiens
Database: Harmonizome dataset HMDB Metabolites of Enzymes
Link: http://www.hmdb.ca/metabolites/HMDB48103
Set type: metabolite
Association: protein-metabolite associations by manual literature curation
Measurement: association by literature curation

Genes (34):
- MOGAT3 (monoacylglycerol O-acyltransferase 3)
- DGAT2 (diacylglycerol O-acyltransferase 2)
- APOB (apolipoprotein B)
- CEL (carboxyl ester lipase)
- LIPF (lipase F, gastric type)
- APOC3 (apolipoprotein C3)
- CPT2 (carnitine palmitoyltransferase 2)
- MGLL (monoglyceride lipase)
- CPT1A (carnitine palmitoyltransferase 1A)
- LIPC (lipase C, hepatic type)
- PNLIPRP1 (pancreatic lipase related protein 1)
- PNPLA3 (patatin like domain 3, 1-acylglycerol-3-phosphate O-acyltransferase)
- LIPE (lipase E, hormone sensitive type)
- APOA5 (apolipoprotein A5)
- PNPLA4 (patatin like domain 4, phospholipase and triacylglycerol lipase)
- CETP (cholesteryl ester transfer protein)
- LIPG (lipase G, endothelial type)
- LPL (lipoprotein lipase)
- PLB1 (phospholipase B1)
- APOE (apolipoprotein E)
- P4HB (prolyl 4-hydroxylase subunit beta)
- SLC27A1 (solute carrier family 27 member 1)
- PNLIP (pancreatic lipase)
- CPT1B (carnitine palmitoyltransferase 1B)
- DGAT1 (diacylglycerol O-acyltransferase 1)
- APOA4 (apolipoprotein A4)
- MOGAT2 (monoacylglycerol O-acyltransferase 2)
- CES1 (carboxylesterase 1)
- MTTP (microsomal triglyceride transfer protein)
- MOGAT1 (monoacylglycerol O-acyltransferase 1)
- APOA1 (apolipoprotein A1)
- CD36 (CD36 molecule (CD36 blood group))
- PNLIPRP2 (pancreatic lipase related protein 2 (gene/pseudogene))
- LIPA (lipase A, lysosomal acid type)
